H1L.p
Caenorhabditis elegans, Alliance of Genome Resources curated wild-type expression

Posterior daughter cell of H1L, fuses into postembryonic large hypodermal syncytium hyp7.

Identifier: WBbt:0004652
Parent terms: is a hyp7 precursor cell

Genes expressed here (1):
- lon-3 (Cuticle collagen lon-3): (Nematoda Life Stage, in situ reporter) PMID:12019225
